# Charcot-Marie-Tooth disease type 4K

Organism: Danio rerio
Source: Alliance of Genome Resources disease annotations
Evidence codes: IEA electronic annotation

A Charcot-Marie-Tooth disease type 4 that has material basis in homozygous or compound heterozygous mutation in the SURF1 gene on chromosome 9q34.

Associated genes (1):
- surf1 (SURF1 cytochrome c oxidase assembly factor): implicated via orthology, IEA based on SURF1 (Hsa)

Identifier: DOID:0110187
Synonyms: autosomal recessive Charcot-Marie-Tooth disease type 4K; CHARCOT-MARIE-TOOTH DISEASE, DEMYELINATING, AUTOSOMAL RECESSIVE, TYPE 4K; Charcot-Marie-Tooth disease, demyelinating, type 4K; CHARCOT-MARIE-TOOTH NEUROPATHY, DEMYELINATING, AUTOSOMAL RECESSIVE, TYPE 4K; CMT4K; SURF1-related Charcot-Marie-Tooth disease type 4
Parent terms: is a Charcot-Marie-Tooth disease type 4; is a autosomal recessive disease
